# HIPK2 (homeodomain interacting protein kinase 2)

Organism: Homo sapiens
Source: KEA3, ARCHS4.coexp library
Content: genes co-expressed with the kinase across public RNA-seq samples

Co-expressed genes (300):
QKI DNM1 SPTBN1 PKD1 KIF5A YWHAG PRKAR1B ADGRB1 SRCIN1 NFASC TTBK1 PRRT2 ARHGEF25 DUSP8 MTURN ASPNAT KCNJ9 ARHGEF4 TPPP RPH3A ABCA2 PPP3R1 PIP5K1C RIMS4 PLEKHB1
CA11 MAPT MOBP NCS1 ARHGAP32 ATP9A NGEF CLSTN3 CSPG5 ADGRL1 IQSEC2 RAB6B ATP1A3 AK5 CRTC1 ARHGAP21 KCNJ10 DLG4 PPFIA4 SASH1 ATN1 BRSK1 MTCL2 DAAM2 PACSIN1
NFIX NFIC CLSTN1 UNC5A SYN2 MAG DAB2IP CHST1 BACE1 MAPK8IP2 APP KCNJ4 CLCN4 SHTN1 PACS2 ZC3H7B FAM163B SNAP91 GABBR1 TEF PRRC2B STXBP1 MAP4K4 SORT1 MPRIP
HPCAL4 PIP4K2B FMNL2 ELAVL3 IDS MAPK8IP3 GIT1 NDRG4 GNB1 PSD3 ATP2A2 SNCB SBF1 CAMTA2 CDC42BPB PI4KA RERE SEPTIN8 MGAT3 PHYHIP RASD2 TTYH2 RUNDC3A MBP ABAT
CADM4 PALM MAPRE3 CEND1 LYNX1 TMOD2 FGF1 CERCAM MAPK4 TOM1L2 NCDN ADGRB2 ADD1 TMEM235 LMTK1 SLC6A17 SYT7 PTPN5 FAM131B ARHGEF9 NCAM1 HECTD4 ITPK1 BCL2L2 SYN1
TMEM278 LRP4 PHLDB1 MEGF8 CACNG7 SPTBN4 TP53INP2 AGAP1 CNTNAP1 PNMA8B CDK18 CTIF NRXN2 KIF1B RAPGEF4 PDZD4 FAM219A THRA CLIP3 KIF3C DIRAS1 ADCY5 AGAP2 DYNC1LI2 LRTM2
APBB1 SECISBP2L TNPO2 CAMK2N1 SEPTIN3 GFAP GNAO1 SPTAN1 SCN4B IQSEC3 DTNA FAM168A FBXL16 RAP1GAP MICAL3 UNC13A HPCA RIMS3 RAPGEF5 ACAP3 PLEKHH1 ASPHD1 NRGN FAM168B SEPTIN4
CERS1 PHF24 KBTBD11 MAP3K10 MTSS2 HCN2 KLC2 FAIM2 MYRF GNG7 ZBTB4 MCF2L SV2A ARF3 PSD BRSK2 CASKIN1 ABR GDI1 CALM3 DNAJC6 NACC2 GRIN2C ARHGAP35 SCN2B
DYNC1H1 CORO2B ADORA1 PPFIA3 DDN ADCY1 LGI3 BSN COBL MAP1A NDRG2 TMEM151B TMEM151A CLIP2 GAS7 FBXO41 CADM2 NYAP1 CADM3 ATP2B2 ZCCHC24 SNPH RBFOX1 CAMK2A PRR18
PKP4 SLC25A23 KIF1C NSMF SYT11 APLP1 CTNND2 TUBB4A LMTK3 MINK1 GPRC5B STX1B ATP1B2 SLC8A2 EPB41L1 DKK3 PTPRS WASF3 DYNLL2 SCAMP5 SHC3 MGAT5B MRAS KCNQ2 NLGN2
SHANK1 GRIN1 DLGAP3 ATP2B3 B3GAT1 NAPB CAMK2B TNK2 RAB3A LPAR1 APC2 PLXNB3 EVI5L PAIP2B WNK1 PITPNM3 SEPTIN5 MAP4 LRP3 KCNA2 LRRC4B ARNT2 DNAJB2 ELFN2 CPLX1
VAMP2 CPLX2 PAQR6 SPTBN2 MAPK8IP1 PIANP SLC17A7 SYNGR1 ERMN WDFY3 STMN3 SYNGAP1 SCRN1 HAPLN2 ZBTB47 KNDC1 HRH3 PLP1 JPH4 CARNS1 ATP1A2 MOG PPP2R2C KIF1A APBA1
